DrugBank Drug Targets
Organism: Homo sapiens
Source: Harmonizome
Sets of proteins targeted by drugs by manual literature curation

N6-ISOPENTENYL-ADENOSINE-5'-MONOPHOSPHATE: YARS1
3-[3-(3-methyl-6-{[(1S)-1-phenylethyl]amino}-1H-pyrazolo[4,3-c]pyridin-1-yl)phenyl]propanamide: PLK1
6-{4-[HYDROXY-(4-NITRO-PHENOXY)-PHOSPHORYL]-BUTYRYLAMINO}-HEXANOIC ACID: IGHG1
  An organic phosphonate and derivative of hexanoic acid and cognate transition state analogue of the esterase-like catalytic antibody D2.3. (Chemical Entities of Biological Interest Ontology, CHEBI_45068)
N-Acetyl Serotonin: SPR
  A member of the class of hydroxyindoles that is the N-acetyl derivative of serotonin. (Chemical Entities of Biological Interest Ontology, CHEBI_17697)
(1S)-1-(3-chlorophenyl)-2-oxo-2-[(1,3,4-trioxo-1,2,3,4-tetrahydroisoquinolin-5-yl)amino]ethyl acetate: CASP3
(4R,5R)-5-AMINO-1-[2-(1,3-BENZODIOXOL-5-YL)ETHYL]-4-(2,4,5-TRIFLUOROPHENYL)PIPERIDIN-2-ONE: DPP4
  An aminopiperidine that has formula C20H19F3N2O3. (Chemical Entities of Biological Interest Ontology, CHEBI_42903)
Alpha-Methylisocitric Acid: ACO2
5-ethoxy-4-(1-methyl-7-oxo-3-propyl-6,7-dihydro-1H-pyrazolo[4,3-d]pyrimidin-5-yl)thiophene-2-sulfonamide: PDE5A
Interferon gamma-1b: IFNGR1, IFNGR2
2,3-DIPHENYL-N-(2-PIPERAZIN-1-YLETHYL)FURO[2,3-B]PYRIDIN-4-AMINE: LCK
  A furopyridine that has formula C25H26N4O. (Chemical Entities of Biological Interest Ontology, CHEBI_40074)
N-(2-hydroxy-1,1-dimethylethyl)-1-methyl-3-(1H-pyrrolo[2,3-b]pyridin-2-yl)-1H-indole-5-carboxamide: SYK
1-(2-Fluorobenzyl)-3-Butyl-8-(N-Acetyl-4-Aminobenzyl)-Xanthine: PCK1
(5R)-2-SULFANYL-5-[4-(TRIFLUOROMETHYL)BENZYL]-1,3-THIAZOL-4-ONE: AFDN
Interferon Alfa-2a, Recombinant: IFNAR1, IFNAR2
(1R)-MENTHYL HEXYL PHOSPHONATE GROUP: BCHE
Uridine Diphosphate Galactose: ABO, B4GALT1, GALE
All-Trans Axerophthene: RBP4
4,6-Dideoxy-4-{[4,5,6-Trihydroxy-3-(Hydroxymethyl)Cyclohex-2-En-1-Yl]Amino}-Alpha-D-Lyxo-Hexopyranosyl-(1->4)-Alpha-D-Threo-Hexopyranosyl-(1->6)-Alpha-L-Threo-Hexopyranose: AMY2A
Benzofuran-2-Carboxylic Acid {(S)-3-Methyl-1-[3-Oxo-1-(Pyridin-2-Ylsulfonyl)Azepan-4-Ylcarbamoyl]Butyl}Amide: CTSK
3-(2-CHLOROPHENYL)-1-(2-{[(1S)-2-HYDROXY-1,2-DIMETHYLPROPYL]AMINO}PYRIMIDIN-4-YL)-1-(4-METHOXYPHENYL)UREA: MAPK14
  An ethanolamine that has formula C23H26ClN5O3. (Chemical Entities of Biological Interest Ontology, CHEBI_47539)
6-({5-fluoro-2-[(3,4,5-trimethoxyphenyl)amino]pyrimidin-4-yl}amino)-2,2-dimethyl-2H-pyrido[3,2-b][1,4]oxazin-3(4H)-one: SYK
N~4~-(3-methyl-1H-indazol-6-yl)-N~2~-(3,4,5-trimethoxyphenyl)pyrimidine-2,4-diamine: KDR
4-AMINO-N-[(2-SULFANYLETHYL)CARBAMOYL]BENZENESULFONAMIDE: FBP1
3-(5-{[4-(AMINOMETHYL)PIPERIDIN-1-YL]METHYL}-1H-INDOL-2-YL)-1H-INDAZOLE-6-CARBONITRILE: CHEK1
5-{4-[(3,5-DIFLUOROBENZYL)AMINO]PHENYL}-6-ETHYLPYRIMIDINE-2,4-DIAMINE: NOS3, REN
2-METHYL-2-(4-{[({4-METHYL-2-[4-(TRIFLUOROMETHYL)PHENYL]-1,3-THIAZOL-5-YL}CARBONYL)AMINO]METHYL}PHENOXY)PROPANOIC ACID: NCOA1, PPARA
N-[4-CHLORO-3-(PYRIDIN-3-YLOXYMETHYL)-PHENYL]-3-FLUORO-: MAPK14
5-(5-CHLORO-2,4-DIHYDROXYPHENYL)-N-ETHYL-4-PIPERAZIN-1-YL-1H-PYRAZOLE-3-CARBOXAMIDE: HSP90AA1
N-Hydroxy 1n(4-Methoxyphenyl)Sulfonyl-4-(Z,E-N-Methoxyimino)Pyrrolidine-2r-Carboxamide: MMP3
(2R)-2-(7-carbamoyl-1H-benzimidazol-2-yl)-2-methylpyrrolidinium: PARP1, PARP2
